Organism: Danio rerio
Source: Gene Ontology annotations
Aspect: molecular function
Evidence codes: IBA biological aspect of ancestor; IDA direct assay

Genes annotated directly (1):
- hrh2a: enables, IDA PMID:17266939; IBA

GO term: histamine receptor activity
Combining with histamine to initiate a change in cell activity. Histamine is a physiologically active amine, found in plant and animal tissue and released from mast cells as part of an allergic reaction in humans.
Identifier: GO:0004969
Parent terms: is a G protein-coupled amine receptor activity
